Gene list: Alveolar Rhabdomyosarcoma
Species: Homo sapiens
Database: Harmonizome dataset DisGeNET Gene-Disease Associations
Description: A rapidly growing malignant mesenchymal neoplasm. It is characterized by the presence of round cells with myoblastic differentiation and a fibrovascular stroma resembling an alveolar growth pattern. The tumor usually presents in the extremities.. Alveolar (Experimental Factor Ontology, EFO_0000248)
Link: https://www.disgenet.org/browser/0/1/0/C0206655
Set type: disease
Association: gene-disease associations curated from genetic association studies
Measurement: genetic association by data aggregation from genome-wide association and other genetic association studies

Genes (107):
- CDKN2A (cyclin dependent kinase inhibitor 2A)
- SNAI1 (snail family transcriptional repressor 1)
- IGF1R (insulin like growth factor 1 receptor)
- NCOA2 (nuclear receptor coactivator 2)
- HEATR3 (HEAT repeat containing 3)
- MYF5 (myogenic factor 5)
- CAV1 (caveolin 1)
- AP2B1 (adaptor related protein complex 2 subunit beta 1)
- TFPI2 (tissue factor pathway inhibitor 2)
- ABCB1 (ATP binding cassette subfamily B member 1)
- SUV39H1 (SUV39H1 histone lysine methyltransferase)
- MYC (MYC proto-oncogene, bHLH transcription factor)
- FLI1 (Fli-1 proto-oncogene, ETS transcription factor)
- HES6 (hes family bHLH transcription factor 6)
- ERBB3 (erb-b2 receptor tyrosine kinase 3)
- MYCN (MYCN proto-oncogene, bHLH transcription factor)
- ERBB2 (erb-b2 receptor tyrosine kinase 2)
- NR0B1 (nuclear receptor subfamily 0 group B member 1)
- FOXO1 (forkhead box O1)
- IRS4 (insulin receptor substrate 4)
- SMARCB1 (SWI/SNF related BAF chromatin remodeling complex subunit B1)
- PANX1 (pannexin 1)
- MGMT (O-6-methylguanine-DNA methyltransferase)
- PIK3CA (phosphatidylinositol-4,5-bisphosphate 3-kinase catalytic subunit alpha)
- HDAC5 (histone deacetylase 5)
- KEAP1 (kelch like ECH associated protein 1)
- MET (MET proto-oncogene, receptor tyrosine kinase)
- TBC1D9 (TBC1 domain family member 9)
- MAPK8 (mitogen-activated protein kinase 8)
- SLC2A4 (solute carrier family 2 member 4)
- RASSF4 (Ras association domain family member 4)
- DUX4 (double homeobox 4)
- CD34 (CD34 molecule)
- FRZB (frizzled related protein)
- CDKN1C (cyclin dependent kinase inhibitor 1C)
- VEGFA (vascular endothelial growth factor A)
- FAM193B (family with sequence similarity 193 member B)
- KCNN2 (potassium calcium-activated channel subfamily N member 2)
- HGF (hepatocyte growth factor)
- EGFR (epidermal growth factor receptor)
- XAGE1A (X antigen family member 1A)
- WWTR1 (WW domain containing transcription regulator 1)
- CCND1 (cyclin D1)
- NOS2 (nitric oxide synthase 2)
- MYF6 (myogenic factor 6)
- ARHGEF25 (Rho guanine nucleotide exchange factor 25)
- MYOD1 (myogenic differentiation 1)
- XAGE1B (X antigen family member 1B)
- SPRY1 (sprouty RTK signaling antagonist 1)
- RHD (Rh blood group D antigen)
- YAP1 (Yes1 associated transcriptional regulator)
- INSM1 (INSM transcriptional repressor 1)
- IGF2 (insulin like growth factor 2)
- PAX7 (paired box 7)
- CHD4 (chromodomain helicase DNA binding protein 4)
- FOXF2 (forkhead box F2)
- PLK1 (polo like kinase 1)
- PRKCI (protein kinase C iota)
- HEY1 (hes related family bHLH transcription factor with YRPW motif 1)
- RB1 (RB transcriptional corepressor 1)
- CCNE2 (cyclin E2)
- TEAD1 (TEA domain transcription factor 1)
- EWSR1 (EWS RNA binding protein 1)
- TP53 (tumor protein p53)
- NCAM1 (neural cell adhesion molecule 1)
- RAC1 (Rac family small GTPase 1)
- IGFBP3 (insulin like growth factor binding protein 3)
- PDGFRA (platelet derived growth factor receptor alpha)
- TFAP2B (transcription factor AP-2 beta)
- KDR (kinase insert domain receptor)
- PAX3 (paired box 3)
- IGFBP2 (insulin like growth factor binding protein 2)
- ALK (ALK receptor tyrosine kinase)
- ILK (integrin linked kinase)
- LRFN3 (leucine rich repeat and fibronectin type III domain containing 3)
- TGFBR2 (transforming growth factor beta receptor 2)
- PAX5 (paired box 5)
- SMUG1 (single-strand-selective monofunctional uracil-DNA glycosylase 1)
- GLI1 (GLI family zinc finger 1)
- OLIG2 (oligodendrocyte transcription factor 2)
- MAPK3 (mitogen-activated protein kinase 3)
- DLK1 (delta like non-canonical Notch ligand 1)
- ALKBH6 (alkB homolog 6, nucleotide demethylase)
- FGFR1 (fibroblast growth factor receptor 1)
- AKT1 (AKT serine/threonine kinase 1)
- FOXF1 (forkhead box F1)
- CCDC88A (coiled-coil and HOOK domain protein 88A)
- NCOA1 (nuclear receptor coactivator 1)
- CDK4 (cyclin dependent kinase 4)
- IL24 (interleukin 24)
- CD274 (CD274 molecule)
- CNR1 (cannabinoid receptor 1)
- MYOG (myogenin)
- TP73 (tumor protein p73)
- FGFR4 (fibroblast growth factor receptor 4)
- KIDINS220 (kinase D interacting substrate 220)
- NR4A1 (nuclear receptor subfamily 4 group A member 1)
- MMP2 (matrix metallopeptidase 2)
- DICER1 (dicer 1, ribonuclease III)
- MAPK1 (mitogen-activated protein kinase 1)
- ARHGAP25 (Rho GTPase activating protein 25)
- MDM2 (MDM2 proto-oncogene)
- APEX1 (apurinic/apyrimidinic endodeoxyribonuclease 1)
- NOS1 (nitric oxide synthase 1)
- E2F1 (E2F transcription factor 1)
- TAFAZZIN (tafazzin, phospholipid-lysophospholipid transacylase)
- CPT1A (carnitine palmitoyltransferase 1A)
